Organism: Homo sapiens
Source: Enrichr library PheWeb 2019
Set type: genes mapped to variants associated with a trait
Resource: http://pheweb.sph.umich.edu/

Genes (33):
VEGFA, ADAMTS5, MCF2L2, CTD-2215E18.1, ZNF623, DYNC2LI1, RB1, TMTC1, MYO1D, ARL4A, VEPH1, AK5, DAPK1, ADAMTS1, MAP6, POLR1F, ZNF521, MYOM1, MAN1A2, NRN1, NUDT15, CCNL1, AL096677.1, RCBTB2, DEFA6,
JUN, GZF1, RP11-94B19.4, NAPB, ASIC2, FHOD3, FIGN, NPFFR1

Gene set: Empyema and pneumothorax
